Set: nuclear body
Species: Homo sapiens
Database: Harmonizome dataset LOCATE Curated Protein Localization Annotations
Description: Extra-nucleolar nuclear domains usually visualized by confocal microscopy and fluorescent antibodies to specific proteins. (Gene Ontology, GO_0016604)
Link: http://locate.imb.uq.edu.au/searchpages/HumanGO:0016604.shtml
Set type: cellular component
Association: protein-cellular component associations from low-throughput or high-throughput protein localization assays
Measurement: association by data aggregation

Genes (26):
AKAP17A ATPAF2 CCNL1 CCNL2 CHPF CRNKL1 CRYAB CXXC1 DDX3X DYRK1A ELL GLIS2 MAEA MBD1 NSRP1 NUAK2 PPHLN1 PPIH RBM15 RBM39 SF3B1 SOX6 SPRTN SRY TFIP11
ZC3H13
